(4S)-4-hydroxy-2-oxoglutarate aldolase activity
Homo sapiens, Gene Ontology annotations

Catalysis of the reaction:(4S)-4-hydroxy-2-oxoglutarate = pyruvate + glyoxylate. Specific for the (4S) enantiomer of 4-hydroxy-2-oxoglutarate.

Identifier: GO:0106009
Parent terms: is a oxo-acid-lyase activity
Aspect: molecular function
Evidence codes: IEA electronic annotation

Genes annotated directly (1):
- HOGA1 (4-hydroxy-2-oxoglutarate aldolase 1): enables, IEA
